# myoblast fusion involved in skeletal muscle regeneration (GO:0014905)

Organism: Homo sapiens
Source: miEAA, GO Annotations indirect mature

microRNAs (87):
hsa-let-7b-5p hsa-miR-101-3p hsa-miR-106a-5p hsa-miR-106b-5p hsa-miR-1236-3p hsa-miR-1260b hsa-miR-1265 hsa-miR-1301-5p hsa-miR-130a-5p hsa-miR-139-5p hsa-miR-155-5p hsa-miR-15a-3p hsa-miR-17-5p hsa-miR-18a-3p hsa-miR-190a-3p hsa-miR-1972 hsa-miR-20a-5p hsa-miR-20b-5p hsa-miR-2115-3p hsa-miR-218-5p hsa-miR-23a-3p hsa-miR-23b-3p hsa-miR-23c hsa-miR-24-3p hsa-miR-298
hsa-miR-30a-5p hsa-miR-3152-3p hsa-miR-3185 hsa-miR-326 hsa-miR-330-3p hsa-miR-335-5p hsa-miR-3613-3p hsa-miR-3677-5p hsa-miR-3688-5p hsa-miR-371a-3p hsa-miR-3909 hsa-miR-3922-5p hsa-miR-3937 hsa-miR-423-5p hsa-miR-4282 hsa-miR-4438 hsa-miR-4460 hsa-miR-4470 hsa-miR-4493 hsa-miR-4522 hsa-miR-4672 hsa-miR-4727-3p hsa-miR-4747-5p hsa-miR-4789-5p hsa-miR-495-3p
hsa-miR-499a-3p hsa-miR-499b-3p hsa-miR-5196-5p hsa-miR-5197-3p hsa-miR-519d-3p hsa-miR-526b-3p hsa-miR-552-3p hsa-miR-554 hsa-miR-5688 hsa-miR-5702 hsa-miR-582-5p hsa-miR-605-3p hsa-miR-6126 hsa-miR-615-3p hsa-miR-6502-5p hsa-miR-6504-3p hsa-miR-6728-3p hsa-miR-6768-5p hsa-miR-6780a-3p hsa-miR-6812-3p hsa-miR-6828-3p hsa-miR-6835-3p hsa-miR-6852-3p hsa-miR-6864-5p hsa-miR-6881-3p
hsa-miR-7111-3p hsa-miR-7112-5p hsa-miR-7151-3p hsa-miR-767-3p hsa-miR-769-3p hsa-miR-8070 hsa-miR-8080 hsa-miR-8084 hsa-miR-877-3p hsa-miR-877-5p hsa-miR-92a-3p hsa-miR-93-5p
